protein-phosphocysteine-mannitol phosphotransferase system transporter activity
Escherichia coli K-12, Gene Ontology annotations

Catalysis of the PEP-dependent, phosphoryl transfer-driven transport of substances across a membrane. The transport happens by catalysis of the reaction: protein S-phosphocysteine + mannitol(out) = protein cysteine + mannitol phosphate(in). This differs from primary and secondary active transport in that the solute is modified during transport.

Identifier: GO:0090565
Parent terms: is a protein-phosphocysteine-sugar phosphotransferase activity
Aspect: molecular function
Evidence codes: IBA biological aspect of ancestor; IDA direct assay

Genes annotated directly (1):
- mtlA (mannitol-specific PTS enzyme IICBA component): enables, IDA PMID:3142516; IDA PMID:6350293; IBA
